# trophoblast cell migration

Organism: Homo sapiens
Source: Gene Ontology annotations
Aspect: biological process
Evidence codes: IC inferred by curator; IDA direct assay; TAS traceable author statement

Trophoblast cell migration that is accomplished by extension and retraction of a pseudopodium. Trophoblast cells line the outside of the blastocyst.

Genes annotated directly (6):
- SMAD2 (SMAD family member 2): involved in, IDA PMID:34432647
- MMP2 (matrix metallopeptidase 2): involved in, IDA PMID:34432647
- SMAD3 (SMAD family member 3): involved in, IDA PMID:34432647
- MSTN (myostatin): involved in, IC PMID:34432647
- ACVR2B (activin A receptor type 2B): involved in, TAS PMID:8622651
- TGFBR1 (transforming growth factor beta receptor 1): involved in, IDA PMID:34432647

Identifier: GO:0061450
Parent terms: is a ameboidal-type cell migration; part of embryo implantation
